# response to interferon-gamma

Organism: Mus musculus
Source: miEAA, miRPathDB GO Biological process mature

microRNAs (12):
mmu-miR-135a-5p, mmu-miR-135b-5p, mmu-miR-23a-3p, mmu-miR-23b-3p, mmu-miR-34a-5p, mmu-miR-34c-5p, mmu-miR-449a-5p, mmu-miR-449b, mmu-miR-449c-5p, mmu-miR-511-5p, mmu-miR-532-5p, mmu-miR-582-5p
